mitotic nuclear bridge midzone membrane domain
Schizosaccharomyces pombe, Gene Ontology annotations

A nuclear membrane part at the midzone of the mitotic nuclear bridge. The midzone forms a bulge that is enriched in nuclear pores that lack baskets.

Identifier: GO:0140599
Parent terms: is a cellular anatomical structure; part of mitotic nuclear bridge midzone
Aspect: cellular component
Evidence codes: IDA direct assay

Genes annotated directly (8):
- nup107 (nucleoporin Nup107): is active in, IDA (existence overlaps mitotic anaphase B) PMID:32502403
- nup124 (nucleoporin Nup124): is active in, IDA (existence overlaps mitotic anaphase B) PMID:32502403
- lem2 (LEM domain nuclear inner membrane protein Heh1/Lem2): is active in, IDA (existence overlaps mitotic anaphase B) PMID:32502403
- nup60 (nucleoporin Nup60): is active in, IDA (existence overlaps mitotic anaphase B) PMID:32502403
- nup132 (nucleoporin, WD repeat Nup132): is active in, IDA (existence overlaps mitotic anaphase B) PMID:32502403
- apq12 (nuclear membrane organization protein Apq12): is active in, IDA (existence overlaps mitotic anaphase B) PMID:32502403
- nup61 (nucleoporin Nup61): is active in, IDA (existence overlaps mitotic anaphase B) PMID:32502403
- cut11 (spindle pole body docking protein Cut11): is active in, IDA (existence overlaps mitotic anaphase B) PMID:32502403
